ribonucleoside monophosphate biosynthetic process
Homo sapiens, Gene Ontology annotations

The chemical reactions and pathways resulting in the formation of a ribonucleoside monophosphate, a compound consisting of a nucleobase linked to a ribose sugar esterified with phosphate on the sugar.

Identifier: GO:0009156
Synonyms: ribonucleoside monophosphate anabolism; ribonucleoside monophosphate biosynthesis; ribonucleoside monophosphate formation; ribonucleoside monophosphate synthesis
Parent terms: is a nucleoside monophosphate biosynthetic process
Child terms with annotated genes: purine ribonucleoside monophosphate biosynthetic process (19); pyrimidine ribonucleoside monophosphate biosynthetic process (12); FMN biosynthetic process (1)
Aspect: biological process
Evidence codes: IEA electronic annotation; TAS traceable author statement

Genes annotated directly (4):
- ADK (adenosine kinase): involved in, TAS PMID:9070863
- PRPS1 (phosphoribosyl pyrophosphate synthetase 1): involved in, IEA
- PRPS1L1 (phosphoribosyl pyrophosphate synthetase 1 like 1): involved in, IEA
- PRPS2 (phosphoribosyl pyrophosphate synthetase 2): involved in, IEA

Further genes annotated to more specific terms (31):
ATIC, NUDT2, UPP1, HPRT1, DHODH, GART, PFAS, UCKL1, RFK, AMPD3, AMPD2, UPP2, UPRT, PAICS, PPAT, GMPS, AMPD1, CDA, ADSL, ADA, IMPDH1, APRT, CAD, UMPS, ADSS2,
ADSS1, UCK2, CMPK1, UCK1, DCK, IMPDH2
